Set: rhabdomere
Species: Homo sapiens
Database: Harmonizome dataset COMPARTMENTS Text-mining Protein Localization Evidence Scores
Description: The specialized microvilli-containing organelle on the apical surfaces of a photoreceptor cell containing the visual pigment rhodopsin and most of the proteins involved in phototransduction. (Gene Ontology, GO_0016028)
Set type: cellular component
Association: protein-cellular component associations from automated text-mining of biomedical literature
Measurement: association by text-mining

Genes (62):
- IGF1 (insulin like growth factor 1)
- RHO (rhodopsin)
- GHRH (growth hormone releasing hormone)
- INS (insulin)
- SMC5 (structural maintenance of chromosomes 5)
- PRL (prolactin)
- CRB1 (crumbs cell polarity complex component 1)
- SMCP (sperm mitochondria associated cysteine rich protein)
- IGF2 (insulin like growth factor 2)
- FBXW10B (F-box and WD repeat domain containing 10B)
- NSMCE2 (NSE2 SUMO ligase component of SMC5/6 complex)
- PALS1 (protein associated with LIN7 1, MAGUK p55 family member)
- TRH (thyrotropin releasing hormone)
- PPFIA4 (PPFI scaffold protein A4)
- CSH1 (chorionic somatomammotropin hormone 1)
- SMC6 (structural maintenance of chromosomes 6)
- CSH2 (chorionic somatomammotropin hormone 2)
- PPFIA2 (PPFI scaffold protein A2)
- SMC2 (structural maintenance of chromosomes 2)
- PLPPR4 (phospholipid phosphatase related 4)
- MORN4 (MORN repeat containing 4)
- FGF1 (fibroblast growth factor 1)
- ARRB2 (arrestin beta 2)
- FBXW10 (F-box and WD repeat domain containing 10)
- PITPNM1 (phosphatidylinositol transfer protein membrane associated 1)
- ARRB1 (arrestin beta 1)
- SST (somatostatin)
- PTGR1 (prostaglandin reductase 1)
- SLC1A5 (solute carrier family 1 member 5)
- SMC3 (structural maintenance of chromosomes 3)
- TRPC6 (transient receptor potential cation channel subfamily C member 6)
- LIN7A (lin-7 cell polarity scaffold A)
- GNRH1 (gonadotropin releasing hormone 1)
- MOB4 (MOB family member 4, phocein)
- YRDC (yrdC N6-threonylcarbamoyltransferase domain containing)
- SERPINB8 (serpin family B member 8)
- RRAS (RAS related)
- PPCS (phosphopantothenoylcysteine synthetase)
- TP63 (tumor protein p63)
- OPN3 (opsin 3)
- LAD1 (ladinin 1)
- INSR (insulin receptor)
- MADD (MAP kinase activating death domain)
- TRIM10 (tripartite motif containing 10)
- RRAS2 (RAS related 2)
- TRIM26 (tripartite motif containing 26)
- TRIM15 (tripartite motif containing 15)
- SNTB1 (syntrophin beta 1)
- MYO3A (myosin IIIA)
- SRRM1 (serine and arginine repetitive matrix 1)
- MSN (moesin)
- CARS1 (cysteinyl-tRNA synthetase 1)
- NBPF8 (NBPF member 8)
- ARTN (artemin)
- GH1 (growth hormone 1)
- IGFBP1 (insulin like growth factor binding protein 1)
- NCK1 (NCK adaptor protein 1)
- FCER1A (Fc epsilon receptor Ia)
- FCER1G (Fc epsilon receptor Ig)
- TTR (transthyretin)
- GH2 (growth hormone 2)
- SNRNP40 (small nuclear ribonucleoprotein U5 subunit 40)
